# DR1 (down-regulator of transcription 1)

Organism: Homo sapiens
Source: ChEA3, GTEx co-expression library
Content: the 300 genes whose expression follows the factor's most closely across GTEx samples

Co-expressed genes (300):
WAPL, CDCA4, KDM5A, C3orf38, EZH2, RNF168, RFWD3, SNW1, UTP18, CSNK1G1, BAZ1A, DUSP11, MGME1, PROKR1, TP53RK, BACH1, ARL6IP6, TUT7, CDK7, POLH, GNAI3, LYPLA1, YTHDF2, FIP1L1, PLEKHF2,
PRPF40A, STXBP5, CPSF3, PTBP3, MMS22L, ZNF800, TOPBP1, SERBP1, ACTL6A, ZNF217, PALB2, NXT2, CDK12, ZW10, SERTAD2, ZBTB35, RAD23B, CAPZA1, BARD1, DHX8, ZNF264, ARPC2, TRAPPC8, INTS7, ARFGEF1,
ETV3, ZDHHC5, RBM27, ASXL2, DDIAS, AQR, AMMECR1, MOCS3, VCF1, OTULIN, ADSS2, R3HCC1L, GLE1, RNF111, ZDHHC3, ZNF398, BRIP1, GTF2H1, CNOT10, VPS26A, FBXO28, ATP11B, ZNF770, TRIM13, ANKLE2,
PLK4, ZNF57, RMI2, CKAP2, ATP7A, ACTR3, BICD2, SLC35F2, MAPK6, ARF6, SNAPC1, NCK1, MCM4, CHAF1A, SRPK1, ZNF410, ESCO1, CENPL, COP1, ALYREF, RACGAP1, CHIC2, ARID2, ARL4A, POLR3C,
IPPK, ZNF654, RALGPS2, TMA16, LCORL, C4orf36, ACBD3, LRR1, EFL1, HARBI1, ZWILCH, MICAL2, ZDHHC20, GALNT1, RORA-AS1, ZNF675, DUS2, CEP76, TTK, FARP2, POLR2D, MIS18A, NUP153, GPC2, TMTC3,
KIF18A, AP4E1, KRT10-AS1, NUDT1, ELL3, ADAT1, RSPRY1, GCC1, USP1, TDP1, SPRTN, GTF3C4, TBCCD1, MED13, RRM1, ARIH1, RIOK1, WDR53, KATNA1, HMGXB4, SERPINB8, TMEM154, REST, PLIN3, ZFP64,
USP37, CSTF1, ASCC3, TAF1B, RAD51, CCDC137, CCNB2, REEP4, DYNC1LI1, TLCD3A, SHOC2, GEMIN4, CNOT1, DCTN5, ZBTB24, RFX7, CSE1L, PDCD11, G3BP1, EXOSC3, CCNK, CCDC138, MED1, C4orf46, DTX3,
FANCI, TEX10, CAPRIN1, SLBP, GPN1, ANKRD61, PIP5K1A, SUZ12, DSN1, SUV39H2, PRKDC, TMEM129, DCAF13, TCF20, GATAD2A, PABPC1, SPTY2D1, CENPH, ACTR1B, NUF2, KPNB1, ZNF358, SCAF4, CSNK1A1, LYPD6B,
G2E3, NUP50, CD44, WDR26, RBBP8, CSNK2A2, TP63, HEATR1, XG, CENPU, TGS1, RNF2, ZUP1, FANCM, CEP135, HAPSTR1, CENPP, PRC1, MIS18BP1, RCC2, KIAA0586, UBAC2, PTTG1, TLK2, DNAJC14,
FRMD6, TRIP12, GMPS, CREB1, ZKSCAN4, MRPL42, HNRNPF, LINC01343, NIP7, NEDD1, DIAPH3, GINS1, HASPIN, SMC4, GAPVD1, ECT2, KIF20B, KIF15, POLR1B, SENP1, MASTL, RNF139, WDR13, ATAD2B, RPP38,
CPSF2, FANCE, ZNF416, TROAP, PA2G4, GAR1, LINC00640, ATF7IP, MED6, AJUBA, BCL10, GSTCD, NRAS, SNIP1, NEK2, BRCA2, METAP1, ZNF624, PBK, HMGA1, WDR20, ZNF766, TIPRL, CBX7, CDC45,
HDAC2, ADAM17, YRDC, NUP37, INTS6, TBC1D13, NAA15, USP7, CEP128, ME3, TIPIN, MTPAP, WDR43, CTR9, CDC25C, ANKRD13A, RAE1, WDR3, ACAP2, PPP1R9A, STYX, VTI1A, BUB1B, DSC3, DBF4
